drinking behavior
Macaca mulatta, Gene Ontology annotations

The specific behavior of an organism relating to the intake of liquids, especially water.

Identifier: GO:0042756
Synonyms: drinking behaviour
Parent terms: is a feeding behavior
Child terms with annotated genes: angiotensin-mediated drinking behavior (1)
Aspect: biological process
Evidence codes: IEA electronic annotation

Genes annotated directly (2):
- EN1 (engrailed homeobox 1): involved in, IEA
- TMEM63B (transmembrane protein 63B): involved in, IEA

Further genes annotated to more specific terms (1):
ACE2
